Organism: Homo sapiens
Source: Rat Genome Database disease ontology annotations
Evidence codes: IAGP association of genotype and phenotype

Genes annotated directly (3):
- UGP2 (UDP-glucose pyrophosphorylase 2): IAGP from ClinVar PMID:25741868
- SLC25A46 (solute carrier family 25 member 46): IAGP from ClinVar PMID:25741868
- TUBB3 (tubulin beta 3 class III): IAGP from ClinVar PMID:25741868

Disease: intussusception
A form of intestinal obstruction caused by the PROLAPSE of a part of the intestine into the adjoining intestinal lumen. There are four types: colic, involving segments of the LARGE INTESTINE; enteric, involving only the SMALL INTESTINE; ileocecal, in which the ILEOCECAL VALVE prolapses into the CECUM, drawing the ILEUM along with it; and ileocolic, in which the ileum prolapses through the ileocecal valve into the COLON.
Identifier: DOID:8446
Synonyms: Intestinal Invagination; intestinal invaginations; intussusception of intestine; Intussusceptions; Intususception; intususceptions
Parent terms: is a intestinal obstruction
